Structure: adult outer optic chiasma giant glial cell
Species: Drosophila melanogaster
Database: Alliance of Genome Resources curated wild-type expression
Description: Large glial cell of the outer optic chiasm of the adult optic lobe. It extends many cytoplasmic processes that enwrap fiber bundles at and near the sites of axonal intersection (Tix et al., 1997), but does not invade the neighboring synaptic neuropil (Kremer et al., 2017). There are around 50 of these per optic lobe and each envelops 8-12 fiber bundles, with multiple glial cells sharing each large strand of fibers (Kremer et al., 2017).
Identifier: FBbt:00100526
Synonyms: adult outer chiasmal glial cell; adult outer optic chiasm giant glial cell; adult outer optic chiasm large glial cell; adult XGO
Parent terms: is a adult tract neuropil ensheathing glial cell; is a adult primary neuropil glial cell; is a adult optic chiasma glial cell; part of first optic chiasma

Genes expressed here (4):
- alrm (astrocytic leucine-rich repeat molecule): (adult stage, in situ reporter) PMID:22351615
- hoe1 (hoepel1): (adult stage, in situ reporter) PMID:29909983
- nrv2 (nervana 2): (adult stage, in situ reporter) PMID:19428365
- Ntan1 (N-terminal amidohydrolase 1): (adult stage, in situ reporter) PMID:22351615; (pharate adult stage, in situ reporter) PMID:22351615
